# Cochlear Degeneration MP:0000032

Organism: Mus musculus
Source: Enrichr library MGI Mammalian Phenotype Level 4 2024
Set type: genes associated with a phenotype
Resource: http://www.informatics.jax.org/

Genes (9):
Atp2b2, Casp3, Fbxo2, Lama2, Myo6, Myo7a, Slc4a7, Tmc1, Tmtc4
